Organism: Macaca mulatta
Source: Gene Ontology annotations
Aspect: cellular component
Evidence codes: IEA electronic annotation

Genes annotated directly (2):
- BEST1 (bestrophin 1): located in, IEA
- PTPRC (protein tyrosine phosphatase receptor type C): located in, IEA

Further genes annotated to more specific terms (241):
A0A5F7Z9Q7, A0A5F8A6W3, ABCA1, ABCB4, ABCG2, ADAM17, ADCY8, ADD2, ADGRG1, ADRA1A, ADRA1B, ADTRP, AHNAK, AKAP5, ANGPT1, ANXA2, APP, ARFGAP3, ARID3A, ARID3C, ASAH2, ATP2B4, BACE1, BCL10, BMPR1A,
BMPR2, BST2, BTK, CALHM1, CAPN2, CARD11, CAV1, CAV2, CAV3, CAVIN1, CAVIN2, CAVIN3, CBL, CBLB, CBLC, CD14, CD177, CD209, CD22, CD244, CD36, CD4, CD44, CD48, CD79A,
CD8A, CDH1, CDH13, CDH15, CDH2, CHP1, CLIP3, CLN3, CLN6, CORO1C, CTNNA1, CTNNB1, CTSD, CXADR, DAG1, DLC1, DLG1, DLL1, DPP4, EEIG1, EFNB1, EGFR, EHD2, EMP2, ENTPD1,
EPHB1, EZR, F2R, FAIM2, FAS, FLOT1, FLOT2, FURIN, FXYD1, FYB2, FYN, GDPD5, GHSR, GPC1, GPM6B, GPRC5B, HAS2, HCK, HDAC6, HK1, HOGA1, HPSE, HSP90AA1, HTR2A, HYAL2,
ICAM1, IKBKB, IL6ST, INSR, IRS1, ITGAM, ITGB1, ITGB2, JAK2, KCNA5, KCNE3, KCNMA1, KCNQ1, KDR, KIF18A, LAMTOR1, LAT2, LCK, LCP2, LIPE, LOC114672614, LOC716527, LRP4, LRP6, LRP8,
LRRK2, LYN, LYPD4, MAG, MAL, MAL2, MALL, MAPK1, MAPK3, MAPK4, MLC1, MME, MS4A1, MS4A4A, MYADM, MYO1A, MYO1C, NFAM1, NLK, NOS1, NOS3, NPC1, NPHS2, NTSR1, NYX,
OLR1, ORAI1, P2RX1, PACSIN2, PAG1, PARK7, PDPN, PECAM1, PGK1, PI4K2A, PIKFYVE, PLCG2, PLPP1, PLPP3, PLSCR1, PLVAP, PODXL, POPDC1, PPP2R1B, PPT1, PRKACA, PRKAR1A, PRKAR2A, PRNP, PSEN1,
PTCH1, PTGIS, RANGRF, RAP2B, RECK, RFTN1, RHOQ, RIT2, RTN4R, RTN4RL1, RTN4RL2, SCARB1, SCN5A, SDCBP, SELE, SELPLG, SERPINH1, SGCA, SHH, SKAP1, SLC1A1, SLC1A2, SLC2A1, SLC2A4, SLC39A6,
SLC6A3, SLC6A4, SLC9A1, SMO, SMPD2, SMURF2, SRC, STAC2, STAMBPL1, STOM, STOML1, STOML2, STOML3, SULF1, SYNJ2, TAOK3, TEK, TEX101, TFPI, TGFBR1, TGFBR2, THY1, TLR1, TLR2, TLR6,
TMEFF1, TNF, TNFRSF10A, TNFRSF11A, TNFRSF1A, TNFRSF1B, TNR, TPP1, TRABD2A, TRABD2B, TRAF2, TREM2, TRPC4, TRPM8, VDAC1, ZAP70

GO term: membrane microdomain
A membrane region with a lipid composition that is distinct from that of the membrane regions that surround it.
Identifier: GO:0098857
Parent terms: is a membrane
Child terms with annotated genes: membrane raft (242); caveola neck (1)
